Organism: Caenorhabditis elegans
Source: WormEnrichr library Anatomic Associations WormBase 2018
Set type: genes associated with an anatomical structure

Genes (10):
peb-1, cdh-10, pal-1, inx-11, lin-48, pha-4, inx-19, sem-4, eat-5, daf-6

Gene set: K' cell(WBbt:0004497)
